# actin filament severing

Organism: Homo sapiens
Source: Harmonizome dataset GO Biological Process Annotations 2015
Set type: biological process

The process in which an actin filament is broken down into smaller filaments. (Gene Ontology, GO_0051014)

Genes (7):
GSN SRGAP2 VIL1 DSTN SCIN FLII FMNL1

Link: http://amigo.geneontology.org/amigo/term/GO:0051014
